# regulation of lipid storage

Organism: Homo sapiens
Source: Harmonizome dataset GO Biological Process Annotations 2015
Set type: biological process

Any process that modulates the rate, frequency or extent of lipid storage. Lipid storage is the accumulation and maintenance in cells or tissues of lipids, compounds soluble in organic solvents but insoluble or sparingly soluble in aqueous solvents. Lipid reserves can be accumulated during early developmental stages for mobilization and utilization at later stages of development. (Gene Ontology, GO_0010883)

Genes (39):
- ABCA1 (ATP binding cassette subfamily A member 1)
- ABCG1 (ATP binding cassette subfamily G member 1)
- ABHD5 (abhydrolase domain containing 5, lysophosphatidic acid acyltransferase)
- ACACB (acetyl-CoA carboxylase beta)
- ALKBH7 (alkB homolog 7, RNA demethylase)
- APOB (apolipoprotein B)
- APOC4 (apolipoprotein C4)
- C3 (complement C3)
- CD36 (CD36 molecule (CD36 blood group))
- CIDEA (cell death inducing DFFA like effector a)
- CRP (C-reactive protein)
- EHD1 (EH domain containing 1)
- FBXW7 (F-box and WD repeat domain containing 7)
- FITM1 (fat storage inducing transmembrane protein 1)
- FITM2 (fat storage inducing transmembrane protein 2)
- FTO (FTO alpha-ketoglutarate dependent dioxygenase)
- HILPDA (hypoxia inducible lipid droplet associated)
- IL6 (interleukin 6)
- ITGAV (integrin subunit alpha V)
- ITGB3 (integrin subunit beta 3)
- LPL (lipoprotein lipase)
- MEST (mesoderm specific transcript)
- MSR1 (macrophage scavenger receptor 1)
- NFKB1 (nuclear factor kappa B subunit 1)
- NFKBIA (NFKB inhibitor alpha)
- NR1H2 (nuclear receptor subfamily 1 group H member 2)
- NR1H3 (nuclear receptor subfamily 1 group H member 3)
- OSBPL11 (oxysterol binding protein like 11)
- OSBPL8 (oxysterol binding protein like 8)
- PLA2G10 (phospholipase A2 group X)
- PLIN5 (perilipin 5)
- PNPLA2 (patatin like domain 2, triacylglycerol lipase)
- PPARA (peroxisome proliferator activated receptor alpha)
- PPARG (peroxisome proliferator activated receptor gamma)
- PTPN2 (protein tyrosine phosphatase non-receptor type 2)
- SCARB1 (scavenger receptor class B member 1)
- SREBF2 (sterol regulatory element binding transcription factor 2)
- TNF (tumor necrosis factor)
- ZC3H12A (zinc finger CCCH-type containing 12A)

Link: http://amigo.geneontology.org/amigo/term/GO:0010883
